# C-5 sterol desaturase activity

Organism: Homo sapiens
Source: Gene Ontology annotations
Aspect: molecular function
Evidence codes: EXP inferred from experiment; IBA biological aspect of ancestor; IEA electronic annotation; TAS traceable author statement

Catalysis of the reaction: 5,7,24(28)-ergostatrienol + O2 + NADPH = 5,7,22,24(28)-ergostatetraenol + 2 H2O + NADP+.

Genes annotated directly (2):
- SC5D (sterol-C5-desaturase): enables, EXP PMID:12189593; EXP PMID:12812989; IBA; IEA
- FADS1 (fatty acid desaturase 1): enables, TAS PMID:10601301

Identifier: GO:0000248
Synonyms: sterol-C5-desaturase activity
Parent terms: is a sterol desaturase activity
